GO term: histone H2B ubiquitin ligase activity
Species: Rattus norvegicus
Database: Gene Ontology annotations
Description: Catalysis of the transfer of ubiquitin to a histone H2B substrate.
Identifier: GO:0141054
Parent terms: is a histone ubiquitin ligase activity
Child terms with annotated genes: histone H2B C-terminal K residue ubiquitin ligase activity (1)
Aspect: molecular function
Evidence codes: ISO sequence orthology

Genes annotated directly (1):
- Msl2 (MSL complex subunit 2): enables, ISO

Further genes annotated to more specific terms (1):
Rnf20
